Gene list: GOBP_PROTEIN_TARGETING_TO_LYSOSOME
Species: Homo sapiens
Database: MSigDB 2026.2.Hs, GO biological process
Description: protein targeting to lysosome
Exact source: GO:0006622

Members (29):
AP3M1, AP4M1, ATG14, BECN1, CLU, GCC2, GGA3, GNPTAB, GNPTG, HGS, HSPA8, IGF2R, LAMP2, LAPTM5, M6PR, NAGPA, NCOA4, NEDD4, PIK3C3, PIK3R4, RAB7A, SCARB2, SNX16, SORL1, VPS4A,
VPS53, VPS54, WASH3P, ZFYVE16
